# megacephaly

Organism: Mus musculus (genes given as human orthologs)
Source: Harmonizome dataset MPO Gene-Phenotype Associations
Set type: phenotype
Association: gene-phenotype associations from phenotyping studies of knockout mice
Measurement: association by various assays depending on phenotype

Genes (15):
NELL1 ADGRA2 PTEN CSK NFIX HYDIN SPAG6 NF1 LAMA5 SOCS7 FGFR3 HSD17B2 SLC6A4 SMARCA1 ASPA

Link: http://www.informatics.jax.org/searches/Phat.cgi?id=MP:0000434
